# triplex DNA binding

Organism: Xenopus laevis
Source: Gene Ontology annotations
Aspect: molecular function
Evidence codes: ISS sequence or structural similarity

Binding to a DNA triple helix. The formation of triple helical DNA has been evoked in several cellular processes including transcription, replication, and recombination.

Genes annotated directly (1):
- dhx9.L (DEAH-box helicase 9 L homeolog): enables, ISS

Identifier: GO:0045142
Parent terms: is a DNA binding
